Gene set: MP:0000554 abnormal carpal bone morphology
Species: Mus musculus
Database: Enrichr library MGI Mammalian Phenotype 2017
Set type: genes associated with a phenotype

Genes (22):
- Chsy1 (chondroitin sulfate synthase 1)
- Evx2 (even-skipped homeobox 2)
- Lmbr1 (limb region 1)
- Hoxd13 (homeobox D13)
- Smad3 (SMAD family member 3)
- Ccn3 (cellular communication network factor 3)
- Npr3 (natriuretic peptide receptor 3)
- Fgfr1 (fibroblast growth factor receptor 1)
- Bmpr1b (bone morphogenetic protein receptor, type 1B)
- Fmn1 (formin 1)
- Hotair (HOX transcript antisense RNA (non-protein coding))
- Hoxd11 (homeobox D11)
- Gdf6 (growth differentiation factor 6)
- Ift88 (intraflagellar transport 88)
- Sall1 (spalt like transcription factor 1)
- Foxc1 (forkhead box C1)
- Sall4 (spalt like transcription factor 4)
- Hoxd12 (homeobox D12)
- Hoxa13 (homeobox A13)
- Tbx5 (T-box 5)
- Hoxa11 (homeobox A11)
- Cyp51 (cytochrome P450, family 51)
